Structure: hindbrain (part 5 of 6)
Species: Danio rerio
Database: Alliance of Genome Resources curated wild-type expression
Description: The most posterior of the three principal regions of the brain. In mammals and birds the hindbrain is divided into a rostral metencephalon and a caudal myelencephalon. In zebrafish, with the exception of the cerebellum, the ventral remainder of the metencephalon can be separated only arbitrarily from the more caudal myelencephalic portion of the medulla oblongata and thus these are not distinguished here. From Neuroanatomy of the Zebrafish Brain.
Identifier: ZFA:0000029
Synonyms: rhombencephalon
Parent terms: is a anatomical entity; is a multi-tissue structure; part of brain
Child terms with annotated genes: cerebellum (726); fourth ventricle (44); medulla oblongata (344); rhombomere (526); floor plate rhombomere region (15); rhombic lip (20); hindbrain nucleus (203); hindbrain commissure (1); hindbrain interneuron (12); cerebellar plate (16)
Aspect: zebrafish anatomy
Further genes annotated only to more specific terms: 453

Genes expressed here, continued:
- plppr1: (Pharyngula:Prim-25, RNA in situ); (Pharyngula:Prim-15, RNA in situ)
- plppr2a: (Hatching:Long-pec, RNA in situ); (Pharyngula:Prim-25, RNA in situ); 2 more
- plxna1b (plexin A1b): (Pharyngula:Prim-5, RNA in situ) PMID:29107805
- plxna3: (Pharyngula:Prim-5, RNA in situ) PMID:17475806
- plxna4: (Larval:Day 5, RNA in situ); (Pharyngula:High-pec, RNA in situ); 11 more
- pola1: (Segmentation:20-25 somites, RNA in situ); (Segmentation:14-19 somites, RNA in situ); 2 more
- pomgnt2: (Segmentation:26+ somites, RNA in situ); (Pharyngula:Prim-5, RNA in situ); 1 more
- pomt2: (Pharyngula:Prim-15, RNA in situ) PMID:18632251
- porcn (porcupine O-acyltransferase): (Segmentation:14-19 somites, RNA in situ) PMID:22357957
- pou3f1: (Segmentation:20-25 somites, RNA in situ); (Segmentation:20-25 somites, RNA in situ) PMID:8674416; 10 more
- pou3f2a: (Hatching:Long-pec, RNA in situ) PMID:26833329; (Pharyngula:Prim-15, RNA in situ) PMID:26833329; 1 more
- pou3f2b: (Pharyngula:Prim-15, RNA in situ) PMID:26833329; (Hatching:Long-pec, RNA in situ) PMID:26833329; 3 more
- pou3f3a: (Pharyngula:High-pec, RNA in situ); (Segmentation:20-25 somites, RNA in situ); 7 more
- pou3f3b: (Segmentation:14-19 somites, RNA in situ) PMID:1417821; (Segmentation:20-25 somites, RNA in situ) PMID:9016656; 1 more
- ppargc1a: (Larval:Day 5, RNA in situ); (Segmentation:26+ somites, RNA in situ); 7 more
- ppdpfb: (Segmentation:14-19 somites, RNA in situ)
- ppm1g: (Segmentation:26+ somites, RNA in situ); (Segmentation:20-25 somites, RNA in situ); 1 more
- ppp1r14aa (protein phosphatase 1, regulatory (inhibitor) subunit 14Aa): (Larval:Day 4, RNA in situ) PMID:20549738
- ppp1r14ab: (Segmentation:26+ somites, RNA in situ); (Pharyngula:Prim-5, RNA in situ); 5 more
- ppp1r1c: (Pharyngula:Prim-25, RNA in situ); (Pharyngula:Prim-15, RNA in situ)
- ppp3ca: (Larval:Protruding-mouth, RNA in situ) PMID:20652955; (Hatching:Long-pec, RNA in situ) PMID:20652955
- ppp3cb: (Larval:Protruding-mouth, RNA in situ) PMID:20652955
- ppp3ccb: (Hatching:Long-pec, RNA in situ) PMID:20652955; (Pharyngula:Prim-5, RNA in situ) PMID:20652955; 1 more
- ppp3r1a: (Larval:Protruding-mouth, RNA in situ) PMID:20652955; (Hatching:Long-pec, RNA in situ) PMID:20652955; 1 more
- ppp3r1b: (Larval:Protruding-mouth, RNA in situ) PMID:20652955; (Hatching:Long-pec, RNA in situ) PMID:20652955; 1 more
- prdm12a: (Hatching:Long-pec, RNA in situ) PMID:18231586
- prdm12b: (Pharyngula:Prim-5, RNA in situ); (Hatching:Long-pec, RNA in situ) PMID:24631215; 11 more
- prdm13 (PR domain containing 13): (Larval:Day 6, RNA in situ) PMID:35390279; (Pharyngula:Prim-5, RNA in situ) PMID:18231586
- prdm16: (Hatching:Long-pec, RNA in situ) PMID:18231586; (Segmentation:14-19 somites, RNA in situ) PMID:18231586
- prdm5: (Pharyngula:Prim-15, RNA in situ) PMID:23109401; (Hatching:Pec-fin, RNA in situ) PMID:23109401; 1 more
- prdx2: (Segmentation:26+ somites, RNA in situ); (Segmentation:20-25 somites, RNA in situ); 1 more
- prdx6: (Pharyngula:Prim-5, RNA in situ); (Segmentation:26+ somites, RNA in situ); 2 more
- preb: (Pharyngula:Prim-15, RNA in situ); (Pharyngula:Prim-5, RNA in situ); 3 more
- prickle1a: (Pharyngula:Prim-5, RNA in situ) PMID:30721665
- prickle1b: (Pharyngula:Prim-5, RNA in situ) PMID:30721665
- prickle2b: (Pharyngula:Prim-5, RNA in situ); (Pharyngula:High-pec, RNA in situ); 5 more
- prim1: (Pharyngula:Prim-15, RNA in situ); (Pharyngula:High-pec, RNA in situ); 2 more
- prkaa1: (Pharyngula:High-pec, RNA in situ); (Segmentation:26+ somites, RNA in situ); 5 more
- prkcaa: (Pharyngula:High-pec, RNA in situ); (Pharyngula:Prim-5, RNA in situ); 7 more
- prkcba: (Pharyngula:Prim-25, RNA in situ); (Pharyngula:Prim-15, RNA in situ)
- prkcda: (Larval:Day 5, RNA in situ)
- prmt1: (Pharyngula:Prim-5, immunohistochemistry) PMID:21214862; (Pharyngula:Prim-5, RNA in situ) PMID:21214862
- prmt7: (Pharyngula:Prim-5, RNA in situ) PMID:26186943
- prmt8b: (Pharyngula:Prim-5, RNA in situ) PMID:23554853
- prmt9: (Hatching:Long-pec, RNA in situ) PMID:41260215; (Pharyngula:Prim-5, RNA in situ) PMID:41260215
- prnprs3 (prion protein, related sequence 3): (Larval:Days 7-13, RNA in situ) PMID:15654888; (Hatching:Long-pec, RNA in situ) PMID:15654888; 1 more
- prom1a: (Adult, RNA in situ) PMID:23723983
- prom1b: (Adult, RNA in situ) PMID:23723983
- prox1a: (Hatching:Long-pec, RNA in situ) PMID:24123392; (Hatching:Long-pec, RNA in situ); 9 more
- prph (peripherin): (Larval:Day 4, RNA in situ) PMID:30165106; (Larval:Protruding-mouth, RNA in situ) PMID:30165106
- prr12a: (Hatching:Long-pec, RNA in situ) PMID:38674426; (Larval:Protruding-mouth, RNA in situ) PMID:38674426; 1 more
- prr12b: (Larval:Protruding-mouth, RNA in situ) PMID:38674426; (Hatching:Long-pec, RNA in situ) PMID:38674426; 1 more
- prr18: (Pharyngula:Prim-15, RNA in situ); (Hatching:Long-pec, RNA in situ); 2 more
- prss1: (Hatching:Long-pec, RNA in situ) PMID:17531198
- prtga: (Pharyngula:Prim-15, RNA in situ) PMID:16881056; (Pharyngula:Prim-5, RNA in situ) PMID:16881056
- prtgb: (Pharyngula:Prim-5, RNA in situ) PMID:16881056; (Segmentation:20-25 somites, RNA in situ) PMID:16881056; 1 more
- prune2: (Larval:Protruding-mouth, RNA in situ) PMID:28300657; (Pharyngula:Prim-5, RNA in situ) PMID:28300657; 4 more
- psenen: (Pharyngula:Prim-5, RNA in situ) PMID:16464238
- ptch1: (Hatching:Long-pec, RNA in situ) PMID:19540935
- ptch2: (Hatching:Long-pec, RNA in situ) PMID:18423594; (Segmentation:20-25 somites, RNA in situ) PMID:15890329; 5 more
- ptf1a: (Pharyngula:High-pec, RNA in situ); (Hatching:Long-pec, RNA in situ) PMID:32928905; 11 more
- ptges3a: (Larval:Day 4, RNA in situ) PMID:15576635; (Segmentation:14-19 somites, RNA in situ)
- pth1a: (Adult, RT-PCR) PMID:24169558
- pth1b: (Adult, RT-PCR) PMID:24169558
- pth2: (Segmentation:20-25 somites, RNA in situ) PMID:21880859; (Segmentation:26+ somites, RNA in situ) PMID:21880859
- pth2ra (parathyroid hormone 2 receptor a): (Larval:Protruding-mouth, RNA in situ) PMID:21880859; (Hatching:Long-pec, RNA in situ) PMID:21880859; 1 more
- ptmaa: (Segmentation:20-25 somites, RNA in situ) PMID:18351673
- ptn (pleiotrophin): (Pharyngula:High-pec, RNA in situ); (Hatching:Long-pec, RNA in situ); 1 more
- ptpn12: (Pharyngula:Prim-15, RNA in situ); (Segmentation:26+ somites, RNA in situ); 3 more
- ptpra (protein tyrosine phosphatase receptor type A): (Pharyngula:Prim-5, RNA in situ) PMID:11731262
- ptprfb (protein tyrosine phosphatase receptor type Fb): (Pharyngula:Prim-5, RNA in situ) PMID:22326027
- ptprk (protein tyrosine phosphatase receptor type K): (Segmentation:26+ somites, RNA in situ); (Pharyngula:High-pec, RNA in situ); 3 more
- ptprma (protein tyrosine phosphatase receptor type Ma): (Pharyngula:Prim-15, RNA in situ); (Pharyngula:Prim-25, RNA in situ)
- ptprn2: (Pharyngula:Prim-5, RNA in situ) PMID:11206415
- ptprn2l: (Hatching:Long-pec, RNA in situ); (Segmentation:20-25 somites, RNA in situ); 6 more
- ptprna: (Pharyngula:Prim-5, RNA in situ) PMID:11206415
- ptpro: (Hatching:Long-pec, RNA in situ) PMID:23361036; (Larval:Protruding-mouth, RNA in situ) PMID:23361036; 1 more
- ptprz1b: (Larval:Protruding-mouth, RNA in situ) PMID:34767486; (Pharyngula:Prim-25, RNA in situ); 9 more
- puf60a: (Pharyngula:Prim-25, RNA in situ)
- pvalb6 (parvalbumin 6): (Hatching:Long-pec, RNA in situ); (Pharyngula:High-pec, RNA in situ)
- pvalb7: (Larval:Day 5, RNA in situ); (Adult, RNA in situ) PMID:27615194
- pvrl2l: (Pharyngula:Prim-25, RNA in situ); (Pharyngula:Prim-15, RNA in situ)
- pyya (peptide YYa): (Larval:Protruding-mouth, RNA in situ) PMID:20943912
- qars1: (Larval:Day 4, RNA in situ) PMID:34872004; (Larval:Protruding-mouth, RNA in situ) PMID:34872004; 2 more
- qki2: (Hatching:Long-pec, RNA in situ) PMID:26727370; (Pharyngula:Prim-25, RNA in situ); 5 more
- qkia: (Pharyngula:Prim-25, RNA in situ); (Hatching:Long-pec, RNA in situ); 2 more
- qkib: (Hatching:Long-pec, RNA in situ) PMID:26727370; (Pharyngula:Prim-5, RNA in situ) PMID:26727370; 2 more
- qrfprb: (Larval:Day 5, RNA in situ) PMID:26865608
- quob: (Segmentation:26+ somites, RNA in situ); (Pharyngula:Prim-5, RNA in situ); 3 more
- r3hdm1: (Hatching:Long-pec, RNA in situ); (Pharyngula:High-pec, RNA in situ)
- rab11a: (Pharyngula:Prim-25, RNA in situ) PMID:31884948; (Pharyngula:Prim-5, RNA in situ) PMID:31884948
- rab11bb: (Pharyngula:Prim-15, RNA in situ); (Pharyngula:Prim-25, RNA in situ)
- rab11fip2: (Hatching:Pec-fin, RNA in situ) PMID:20463035; (Pharyngula:Prim-25, RNA in situ) PMID:20463035; 5 more
- rab12: (Hatching:Pec-fin, RNA in situ) PMID:20463035; (Pharyngula:High-pec, RNA in situ) PMID:20463035; 5 more
- rab14: (Pharyngula:Prim-15, RNA in situ); (Pharyngula:Prim-25, RNA in situ)
- rab27a: (Pharyngula:Prim-5, RNA in situ) PMID:26420894
- rab33a: (Pharyngula:Prim-5, RNA in situ) PMID:30755680; (Pharyngula:Prim-25, RNA in situ) PMID:30755680
- rab33ba: (Pharyngula:Prim-25, RNA in situ) PMID:30755680; (Pharyngula:Prim-5, RNA in situ) PMID:30755680
- rab3c: (Larval:Protruding-mouth, RNA in situ) PMID:20463035; (Pharyngula:Prim-25, RNA in situ) PMID:20463035; 6 more
- rab5aa: (Pharyngula:Prim-5, RNA in situ) PMID:25478908
- rab6bb: (Larval:Day 5, RNA in situ); (Segmentation:26+ somites, RNA in situ); 6 more
- rabl6a: (Pharyngula:Prim-5, RNA in situ); (Segmentation:20-25 somites, RNA in situ); 1 more
- rac3a: (Segmentation:20-25 somites, RNA in situ); (Pharyngula:Prim-5, RNA in situ); 3 more
- raly: (Pharyngula:Prim-15, RNA in situ); (Pharyngula:Prim-25, RNA in situ); 2 more
- ran: (Hatching:Long-pec, RNA in situ)
- rap1b (RAP1B, member of RAS oncogene family): (Pharyngula:Prim-5, RNA in situ) PMID:31006651; (Pharyngula:Prim-5, RNA in situ); 2 more
- raraa: (Pharyngula:High-pec, RNA in situ); (Pharyngula:Prim-5, RNA in situ) PMID:16455309; 12 more
- rarab: (Pharyngula:Prim-15, RNA in situ); (Hatching:Long-pec, RNA in situ); 9 more
- rarga: (Hatching:Long-pec, RNA in situ) PMID:16455309; (Hatching:Long-pec, RNA in situ); 10 more
- rars1: (Larval:Day 4, RNA in situ) PMID:34872004; (Pharyngula:Prim-5, RNA in situ) PMID:34872004; 2 more
- rasd4: (Pharyngula:High-pec, RNA in situ); (Segmentation:20-25 somites, RNA in situ); 3 more
- rasgef1ba: (Segmentation:20-25 somites, RNA in situ); (Segmentation:26+ somites, RNA in situ); 3 more
- rasgef1bb: (Pharyngula:High-pec, RNA in situ); (Hatching:Long-pec, RNA in situ)
- rasgrp3: (Pharyngula:Prim-5, RNA in situ) PMID:19308258
- rasl11b: (Pharyngula:Prim-5, RNA in situ); (Pharyngula:Prim-5, RNA in situ) PMID:18197245; 6 more
- rassf1: (Hatching:Long-pec, RNA in situ); (Pharyngula:High-pec, RNA in situ)
- rbfox1: (Larval:Day 4, RNA in situ) PMID:38374212; (Pharyngula:Prim-5, RNA in situ) PMID:38374212; 11 more
- rbmx: (Pharyngula:Prim-5, RNA in situ) PMID:15895365
- rcc1: (Pharyngula:Prim-15, RNA in situ); (Segmentation:20-25 somites, RNA in situ); 3 more
- rcor2: (Pharyngula:High-pec, RNA in situ); (Hatching:Long-pec, RNA in situ)
- rdh10a: (Pharyngula:Prim-5, RNA in situ); (Segmentation:26+ somites, RNA in situ); 3 more
- recql: (Segmentation:20-25 somites, RNA in situ); (Segmentation:26+ somites, RNA in situ); 2 more
- reln: (Hatching:Long-pec, RNA in situ) PMID:22364494
- rem1: (Pharyngula:Prim-5, RNA in situ); (Segmentation:26+ somites, RNA in situ); 3 more
- rest: (Segmentation:14-19 somites, RNA in situ) PMID:20122919; (Pharyngula:Prim-5, RNA in situ) PMID:20122919; 2 more
- rfc2: (Hatching:Long-pec, RNA in situ) PMID:39368701
- rfc5: (Hatching:Long-pec, RNA in situ) PMID:39368701
- rfng: (Segmentation:14-19 somites, RNA in situ) PMID:15659486; (Segmentation:14-19 somites, RNA in situ) PMID:19553285; 3 more
- rfx2: (Hatching:Long-pec, RNA in situ); (Pharyngula:Prim-5, RNA in situ); 5 more
- rfx4: (Segmentation:20-25 somites, RNA in situ) PMID:29243319; (Pharyngula:Prim-5, RNA in situ)
- rgcc: (Pharyngula:Prim-25, RNA in situ); (Segmentation:26+ somites, RNA in situ); 6 more
- rgma: (Hatching:Long-pec, RNA in situ) PMID:21283739; (Larval:Protruding-mouth, RNA in situ) PMID:21283739
- rgmb: (Pharyngula:Prim-25, RNA in situ); (Pharyngula:Prim-15, RNA in situ); 4 more
- rgmd: (Pharyngula:Prim-25, RNA in situ); (Segmentation:20-25 somites, RNA in situ); 5 more
- rgs3a: (Adult, RNA in situ) PMID:27615194
- rgs4: (Hatching:Long-pec, RNA in situ); (Pharyngula:Prim-15, RNA in situ); 2 more
- rgs6: (Pharyngula:High-pec, RNA in situ); (Pharyngula:Prim-15, RNA in situ); 2 more
- rgs7a: (Pharyngula:Prim-5, RNA in situ); (Segmentation:20-25 somites, RNA in situ); 3 more
- rhbdl3: (Pharyngula:Prim-15, RNA in situ); (Pharyngula:Prim-25, RNA in situ); 6 more
- rhoab: (Larval:Protruding-mouth, RNA in situ) PMID:16019189; (Larval:Day 4, RNA in situ) PMID:16019189
- rhoca: (Segmentation:14-19 somites, RNA in situ)
- rhoua: (Pharyngula:Prim-25, RNA in situ); (Segmentation:26+ somites, RNA in situ); 3 more
- rims2a: (Pharyngula:High-pec, RNA in situ); (Larval:Day 5, RNA in situ); 1 more
- rln1: (Larval:Protruding-mouth, RNA in situ) PMID:22671140
- rln3a (relaxin 3a): (Larval:Protruding-mouth, RNA in situ) PMID:18985751; (Larval:Protruding-mouth, RNA in situ) PMID:22671140; 1 more
- rnd3a: (Segmentation:14-19 somites, RNA in situ); (Pharyngula:Prim-5, RNA in situ)
- rnf152: (Pharyngula:Prim-5, RNA in situ) PMID:29276941
- rnf41: (Pharyngula:Prim-5, RNA in situ) PMID:21596016; (Hatching:Long-pec, RNA in situ) PMID:21596016
- robo1: (Pharyngula:Prim-15, RNA in situ); (Segmentation:26+ somites, RNA in situ); 3 more
- robo2: (Larval:Day 4, RNA in situ) PMID:19765300
- robo3: (Segmentation:26+ somites, RNA in situ) PMID:16129585; (Segmentation:26+ somites, RNA in situ); 11 more
- robo4: (Pharyngula:Prim-5, RNA in situ) PMID:15849270; (Pharyngula:Prim-5, RNA in situ) PMID:17708418; 10 more
- rock1: (Pharyngula:Prim-25, RNA in situ) PMID:23213468
- rock2b: (Pharyngula:Prim-5, RNA in situ); (Pharyngula:Prim-25, RNA in situ); 5 more
- rogdi: (Pharyngula:Prim-25, RNA in situ); (Pharyngula:Prim-15, RNA in situ)
- roraa: (Larval:Protruding-mouth, RNA in situ) PMID:17685489; (Larval:Protruding-mouth, RNA in situ) PMID:25528982; 11 more
- rprmb: (Larval:Protruding-mouth, RNA in situ) PMID:29636669; (Hatching:Long-pec, RNA in situ) PMID:29636669
- rras: (Pharyngula:Prim-15, RNA in situ) PMID:21262462
- rras2: (Segmentation:14-19 somites, RNA in situ)
- rrm1: (Pharyngula:Prim-5, RNA in situ); (Segmentation:20-25 somites, RNA in situ); 6 more
- rrm2: (Hatching:Long-pec, RNA in situ); (Pharyngula:Prim-25, RNA in situ); 2 more
- rrm2b: (Larval:Day 5, RNA in situ) PMID:21194559; (Larval:Protruding-mouth, RNA in situ) PMID:21194559
- rsad2: (Larval:Day 5, RNA in situ) PMID:36309322; (Larval:Protruding-mouth, RNA in situ) PMID:36309322
- rspo1: (Hatching:Long-pec, RNA-seq) PMID:41650465; (Pharyngula:High-pec, RNA in situ); 1 more
- rspo2: (Pharyngula:Prim-5, RNA in situ) PMID:25448983
- rspo3: (Segmentation:14-19 somites, RNA in situ); (Pharyngula:Prim-15, RNA in situ); 3 more
- rtca: (Pharyngula:High-pec, RNA in situ); (Segmentation:26+ somites, RNA in situ); 5 more
- rtn4a: (Pharyngula:Prim-5, immunohistochemistry) PMID:24755266
- rtn4b: (Hatching:Long-pec, RNA in situ) PMID:24755266; (Pharyngula:Prim-5, immunohistochemistry) PMID:24755266; 1 more
- rtn4r: (Larval:Day 4, RNA in situ) PMID:19041397; (Pharyngula:Prim-25, RNA in situ) PMID:19041397
- rufy3: (Hatching:Long-pec, RNA in situ); (Pharyngula:High-pec, RNA in situ)
- runx2b (RUNX family transcription factor 2b): (Segmentation:10-13 somites, RNA in situ) PMID:22087291
- rwdd3 (RWD domain containing 3): (Larval:Day 5, RNA in situ); (Pharyngula:High-pec, RNA in situ); 1 more
- rxfp1 (relaxin family peptide receptor 1): (Hatching:Long-pec, RNA in situ) PMID:21158758
- rxfp2l: (Pharyngula:Prim-25, RNA in situ); (Pharyngula:Prim-15, RNA in situ); 3 more
- rxfp3: (Hatching:Long-pec, RNA in situ) PMID:25384467
- rxfp3.2b: (Larval:Day 4, RNA in situ) PMID:24147554; (Hatching:Long-pec, RNA in situ) PMID:24147554; 1 more
- rxfp3.3b: (Larval:Protruding-mouth, RNA in situ) PMID:25384467; (Larval:Day 4, RNA in situ) PMID:25384467
- rxraa: (Pharyngula:Prim-5, RNA in situ); (Pharyngula:Prim-5, RNA in situ) PMID:17195188; 11 more
- rybpa: (Segmentation:26+ somites, RNA in situ); (Pharyngula:Prim-15, RNA in situ); 3 more
- ryr3 (ryanodine receptor 3): (Segmentation:26+ somites, RNA in situ); (Pharyngula:Prim-5, RNA in situ); 3 more
- s100t: (Hatching:Long-pec, RNA-seq) PMID:41650465
- s1pr2: (Pharyngula:Prim-5, RNA in situ) PMID:24176858; (Hatching:Long-pec, RNA in situ) PMID:24176858
- s1pr5a: (Pharyngula:Prim-5, RNA in situ) PMID:26094551
- sall1a: (Pharyngula:Prim-5, RNA in situ); (Pharyngula:Prim-5, RNA in situ) PMID:38850245; 10 more
- sall2: (Segmentation:20-25 somites, RNA in situ); (Hatching:Long-pec, RNA in situ); 5 more
- sall3a: (Pharyngula:Prim-5, RNA in situ) PMID:12590351; (Pharyngula:Prim-5, RNA in situ) PMID:38850245; 4 more
- sall3b (spalt-like transcription factor 3b): (Pharyngula:Prim-5, RNA in situ) PMID:38850245
- sall4: (Segmentation:14-19 somites, RNA in situ); (Pharyngula:Prim-5, RNA in situ) PMID:38850245
- sardh: (Pharyngula:Prim-5, RNA in situ); (Segmentation:20-25 somites, RNA in situ); 3 more
- sars1: (Larval:Day 4, RNA in situ) PMID:34872004; (Hatching:Long-pec, RNA in situ) PMID:34872004; 2 more
- sash1a: (Larval:Day 6, RNA in situ) PMID:26637167; (Larval:Protruding-mouth, RNA in situ) PMID:37741309; 1 more
- satb1a: (Segmentation:26+ somites, RNA in situ); (Hatching:Long-pec, RNA in situ); 5 more
- saxo6: (Hatching:Long-pec, RNA in situ) PMID:27658201; (Larval:Protruding-mouth, RNA in situ) PMID:27658201
- sb:cb1018: (Segmentation:26+ somites, RNA in situ); (Pharyngula:High-pec, RNA in situ); 4 more
- sb:cb1042: (Pharyngula:Prim-25, RNA in situ); (Segmentation:26+ somites, RNA in situ); 3 more
- sb:cb1050: (Segmentation:20-25 somites, RNA in situ); (Pharyngula:Prim-5, RNA in situ); 3 more
- sb:cb113: (Segmentation:20-25 somites, RNA in situ); (Segmentation:26+ somites, RNA in situ); 1 more
- sb:cb188 (sb:cb188): (Pharyngula:Prim-25, RNA in situ); (Pharyngula:Prim-15, RNA in situ); 3 more
- sb:cb190: (Segmentation:14-19 somites, RNA in situ)
- sb:cb222: (Pharyngula:Prim-15, RNA in situ); (Pharyngula:Prim-5, RNA in situ); 4 more
- sb:cb25: (Pharyngula:Prim-15, RNA in situ); (Pharyngula:Prim-25, RNA in situ); 3 more
- sb:cb306: (Segmentation:26+ somites, RNA in situ); (Pharyngula:Prim-25, RNA in situ); 6 more
- sb:cb307: (Pharyngula:High-pec, RNA in situ); (Hatching:Long-pec, RNA in situ)
- sb:cb312 (sb:cb312): (Segmentation:14-19 somites, RNA in situ)
- sb:cb319 (sb:cb319): (Pharyngula:Prim-25, RNA in situ); (Pharyngula:Prim-5, RNA in situ); 3 more
- sb:cb322: (Pharyngula:Prim-15, RNA in situ); (Hatching:Long-pec, RNA in situ); 5 more
- sb:cb338: (Segmentation:20-25 somites, RNA in situ); (Pharyngula:Prim-15, RNA in situ); 3 more
- sb:cb502: (Pharyngula:Prim-25, RNA in situ); (Pharyngula:Prim-15, RNA in situ)
- sb:cb552: (Segmentation:26+ somites, RNA in situ); (Pharyngula:Prim-25, RNA in situ); 4 more
- sb:cb571: (Segmentation:20-25 somites, RNA in situ); (Segmentation:26+ somites, RNA in situ); 1 more
- sb:cb592 (sb:cb592): (Segmentation:20-25 somites, RNA in situ); (Pharyngula:Prim-25, RNA in situ); 5 more
- sb:cb663: (Segmentation:14-19 somites, RNA in situ)
- sb:cb68: (Segmentation:20-25 somites, RNA in situ); (Pharyngula:Prim-5, RNA in situ); 1 more
- sb:cb743: (Segmentation:26+ somites, RNA in situ); (Pharyngula:Prim-5, RNA in situ); 1 more
- sb:cb774: (Segmentation:26+ somites, RNA in situ); (Segmentation:20-25 somites, RNA in situ); 5 more
- sb:cb81: (Segmentation:14-19 somites, RNA in situ); (Segmentation:20-25 somites, RNA in situ); 6 more
- sb:cb846: (Segmentation:20-25 somites, RNA in situ); (Segmentation:14-19 somites, RNA in situ); 4 more
- sb:eu1016 (sb:eu1016): (Larval:Day 5, RNA in situ)
- sb:eu1019: (Pharyngula:Prim-25, RNA in situ); (Hatching:Long-pec, RNA in situ); 2 more
- sb:eu383: (Segmentation:14-19 somites, RNA in situ)
- sb:eu956: (Pharyngula:High-pec, RNA in situ); (Pharyngula:Prim-25, RNA in situ); 2 more
- sbf1: (Larval:Protruding-mouth, RNA in situ) PMID:40066109; (Pharyngula:Prim-5, RNA in situ) PMID:40066109
- scg2b: (Pharyngula:High-pec, RNA in situ) PMID:29757409; (Pharyngula:Prim-25, RNA in situ) PMID:29757409
- schip1 (schwannomin interacting protein 1): (Segmentation:20-25 somites, RNA in situ); (Segmentation:14-19 somites, RNA in situ); 2 more
- scinla (scinderin like a): (Segmentation:26+ somites, RNA in situ) PMID:12629212
- scn12aa: (Hatching:Long-pec, RNA in situ) PMID:16615064
- scn1ba: (Pharyngula:Prim-5, RNA in situ) PMID:17623064
- scn1lab: (Pharyngula:Prim-5, RNA in situ) PMID:16615064
- scn4bb: (Pharyngula:High-pec, RNA in situ); (Pharyngula:Prim-5, RNA in situ); 5 more
- scn8aa: (Pharyngula:Prim-5, RNA in situ) PMID:11410161; (Hatching:Long-pec, RNA in situ) PMID:18729213; 2 more
- scrt1a: (Segmentation:14-19 somites, RNA in situ); (Pharyngula:Prim-15, RNA in situ); 11 more
- scrt1b: (Larval:Protruding-mouth, RNA in situ) PMID:21448584; (Pharyngula:Prim-15, RNA in situ); 10 more
- scrt2: (Larval:Protruding-mouth, RNA in situ) PMID:21448584; (Pharyngula:Prim-5, RNA in situ) PMID:21448584
- scube1: (Segmentation:26+ somites, RNA in situ) PMID:22609552
- scube2: (Segmentation:10-13 somites, RNA in situ) PMID:16626681; (Hatching:Long-pec, RNA in situ) PMID:15660164; 1 more
- scube3: (Segmentation:26+ somites, RNA in situ) PMID:22609552
- sdc4: (Pharyngula:Prim-5, RNA in situ) PMID:27143125; (Hatching:Long-pec, RNA in situ) PMID:27143125
- selenbp1 (selenium binding protein 1): (Pharyngula:Prim-5, RNA in situ) PMID:29738878; (Larval:Protruding-mouth, RNA in situ) PMID:29738878
- selenoh: (Pharyngula:High-pec, RNA in situ); (Hatching:Long-pec, RNA in situ)
- selenoj: (Pharyngula:Prim-25, RNA in situ) PMID:16260744
- selenon: (Pharyngula:Prim-25, RNA in situ); (Pharyngula:Prim-15, RNA in situ)
- selenow1: (Pharyngula:Prim-15, RNA in situ); (Pharyngula:Prim-25, RNA in situ)
- sema3aa: (Segmentation:14-19 somites, RNA in situ) PMID:10386838; (Hatching:Long-pec, RNA in situ) PMID:17879313; 2 more
- sema3d: (Hatching:Long-pec, RNA in situ); (Segmentation:20-25 somites, RNA in situ); 1 more
- sema3fa: (Pharyngula:Prim-5, RNA in situ) PMID:37283310
- sema3fb: (Segmentation:26+ somites, RNA in situ); (Segmentation:20-25 somites, RNA in situ); 2 more
- sema3ga: (Larval:Protruding-mouth, RNA in situ) PMID:17879313; (Pharyngula:Prim-25, RNA in situ) PMID:17879313; 1 more
- sema3gb: (Hatching:Long-pec, RNA in situ) PMID:17879313
- sema4d: (Pharyngula:Prim-5, RNA in situ) PMID:23466355
- sema6a: (Hatching:Long-pec, RNA in situ) PMID:22330030; (Pharyngula:Prim-5, RNA in situ) PMID:22330030; 1 more
- sema6ba: (Hatching:Long-pec, RNA in situ) PMID:22330030; (Pharyngula:Prim-5, RNA in situ) PMID:22330030
- sema6bb: (Larval:Protruding-mouth, RNA in situ) PMID:22330030
- sema6cb: (Larval:Protruding-mouth, RNA in situ) PMID:21094219; (Hatching:Long-pec, RNA in situ) PMID:21094219; 1 more
- sema6d: (Hatching:Long-pec, RNA in situ) PMID:17897628; (Larval:Protruding-mouth, RNA in situ) PMID:17897628; 1 more
- septin10: (Hatching:Long-pec, RNA in situ) PMID:39672481; (Larval:Protruding-mouth, RNA in situ) PMID:39672481; 1 more
- septin12: (Hatching:Long-pec, RNA in situ) PMID:39672481; (Larval:Protruding-mouth, RNA in situ) PMID:39672481; 1 more
- septin3: (Adult, RNA in situ) PMID:28261064; (Pharyngula:Prim-5, RNA in situ) PMID:28261064
- septin5a: (Adult, RNA in situ) PMID:28261064
- septin5b: (Adult, RNA in situ) PMID:28261064; (Pharyngula:Prim-5, RNA in situ) PMID:28261064
- serinc5: (Pharyngula:High-pec, RNA in situ); (Pharyngula:Prim-25, RNA in situ); 6 more
- sesn1: (Pharyngula:Prim-25, RNA in situ); (Pharyngula:Prim-15, RNA in situ)
- setb: (Hatching:Long-pec, RNA in situ)
- sfrp1a: (Segmentation:20-25 somites, RNA in situ) PMID:16504595; (Segmentation:20-25 somites, RNA in situ) PMID:16545988; 4 more
- sfrp5: (Pharyngula:Prim-25, RNA in situ); (Segmentation:26+ somites, RNA in situ); 12 more
- sfxn1: (Pharyngula:High-pec, RNA in situ); (Pharyngula:Prim-25, RNA in situ); 3 more
- sh2b1: (Hatching:Long-pec, RNA in situ) PMID:40915553; (Larval:Day 5, RNA in situ) PMID:40915553; 3 more
- sh2b2 (SH2B adaptor protein 2): (Larval:Day 5, RNA in situ) PMID:40915553; (Larval:Protruding-mouth, RNA in situ) PMID:40915553; 3 more
- sh2b3: (Hatching:Long-pec, RNA in situ) PMID:40915553; (Larval:Day 5, RNA in situ) PMID:40915553; 3 more
- sh2d3cb: (Pharyngula:Prim-25, RNA in situ); (Segmentation:26+ somites, RNA in situ); 6 more
- sh3gl2a: (Hatching:Long-pec, RNA in situ); (Pharyngula:High-pec, RNA in situ); 6 more
- shank3a: (Hatching:Long-pec, RNA in situ) PMID:25882707
- shdb: (Hatching:Long-pec, RNA in situ); (Pharyngula:High-pec, RNA in situ)
- she: (Pharyngula:Prim-5, RNA in situ) PMID:19504456
- shha (sonic hedgehog signaling molecule a): (Pharyngula:Prim-25, RNA in situ) PMID:19605629; (Pharyngula:Prim-15, RNA in situ) PMID:24135485; 4 more
- shisa9a: (Segmentation:20-25 somites, RNA in situ); (Pharyngula:High-pec, RNA in situ); 5 more
- shmt1: (Segmentation:14-19 somites, RNA in situ)
- shox: (Hatching:Long-pec, RNA in situ) PMID:25483930; (Pharyngula:Prim-5, RNA in situ) PMID:25483930; 1 more
- shox2: (Segmentation:26+ somites, RNA in situ); (Segmentation:20-25 somites, RNA in situ); 5 more
- shroom2a: (Segmentation:14-19 somites, RNA in situ)
- si:ch1073-184j22.2: (Hatching:Long-pec, RNA in situ); (Pharyngula:High-pec, RNA in situ)
- si:ch211-170a17.1: (Pharyngula:Prim-25, RNA in situ); (Pharyngula:Prim-15, RNA in situ)
- si:ch211-170d8.2: (Pharyngula:Prim-15, RNA in situ); (Segmentation:20-25 somites, RNA in situ); 4 more
- si:ch211-180f4.1: (Hatching:Long-pec, RNA in situ); (Pharyngula:Prim-15, RNA in situ); 5 more
- si:ch211-222l21.1 (si:ch211-222l21.1): (Pharyngula:Prim-25, RNA in situ); (Hatching:Long-pec, RNA in situ)
- si:ch73-364h19.1: (Segmentation:14-19 somites, RNA in situ); (Pharyngula:Prim-25, RNA in situ); 4 more
- si:dkey-177p2.5: (Segmentation:26+ somites, RNA in situ); (Pharyngula:Prim-25, RNA in situ); 3 more
- si:dkey-229b18.3: (Pharyngula:Prim-25, RNA in situ); (Hatching:Long-pec, RNA in situ); 1 more
- si:dkey-35i13.1: (Adult, RNA in situ) PMID:27615194
- si:dkey-56m19.5 (si:dkey-56m19.5): (Pharyngula:Prim-15, RNA in situ); (Segmentation:20-25 somites, RNA in situ); 3 more
- si:dkeyp-72g9.4: (Pharyngula:Prim-15, RNA in situ); (Pharyngula:Prim-25, RNA in situ)
- siae: (Segmentation:26+ somites, RNA in situ) PMID:28922741
- siah2l: (Hatching:Long-pec, RNA in situ) PMID:12915316
- sid4: (Segmentation:14-19 somites, RT-PCR) PMID:15936329; (Pharyngula:Prim-5, RT-PCR) PMID:15936329
- sipa1l1: (Segmentation:14-19 somites, RNA in situ)
- sipa1l2a: (Pharyngula:Prim-25, RNA in situ); (Segmentation:20-25 somites, RNA in situ); 3 more
- sipa1l2b: (Hatching:Long-pec, RNA in situ); (Pharyngula:Prim-15, RNA in situ); 2 more
- six2a (SIX homeobox 2a): (Pharyngula:High-pec, RNA in situ); (Hatching:Long-pec, RNA in situ)
- skida1: (Pharyngula:Prim-25, RNA in situ); (Pharyngula:Prim-15, RNA in situ); 1 more
- skor2: (Hatching:Long-pec, RNA in situ) PMID:26436547
- skp2: (Hatching:Long-pec, RNA in situ); (Pharyngula:High-pec, RNA in situ)
- slbp: (Hatching:Long-pec, RNA in situ); (Pharyngula:Prim-25, RNA in situ); 2 more
- slc10a4: (Hatching:Long-pec, RNA in situ); (Larval:Day 5, RNA in situ); 3 more
- slc12a4: (Segmentation:14-19 somites, RNA in situ)
- slc12a5b: (Larval:Protruding-mouth, RNA in situ) PMID:23300475
- slc16a1b: (Pharyngula:Prim-15, RNA in situ); (Pharyngula:Prim-25, RNA in situ)
- slc16a2: (Pharyngula:Prim-5, RNA in situ) PMID:24877564; (Pharyngula:Prim-5, RNA in situ) PMID:23161551
- slc16a3b: (Pharyngula:Prim-15, RNA in situ); (Segmentation:26+ somites, RNA in situ); 5 more
- slc17a6b: (Larval:Protruding-mouth, immunohistochemistry) PMID:19371731
- slc18a3b: (Larval:Day 4, RNA in situ) PMID:24327734; (Adult, RNA in situ) PMID:25781313
- slc1a2b: (Hatching:Long-pec, RNA in situ) PMID:22094018; (Larval:Day 5, RNA in situ) PMID:34716961; 4 more
- slc25a12: (Pharyngula:High-pec, RNA in situ); (Pharyngula:Prim-25, RNA in situ); 6 more
- slc2a2: (Pharyngula:Prim-5, RNA in situ) PMID:25294126; (Larval:Day 5, RNA in situ) PMID:25294126; 1 more
- slc2a3a: (Larval:Day 5, RNA in situ) PMID:31507372; (Pharyngula:Prim-5, RNA in situ) PMID:31507372; 4 more
- slc30a2: (Pharyngula:Prim-25, RNA in situ); (Segmentation:26+ somites, RNA in situ); 6 more
- slc38a9: (Hatching:Long-pec, RNA in situ) PMID:35457018
- slc3a2a: (Pharyngula:High-pec, RNA in situ); (Hatching:Long-pec, RNA in situ)
- slc3a2b: (Pharyngula:Prim-15, RNA in situ); (Pharyngula:Prim-25, RNA in situ); 1 more
- slc6a1b: (Segmentation:14-19 somites, RNA in situ); (Segmentation:20-25 somites, RNA in situ); 6 more
- slc6a4a: (Larval:Day 6, RT-PCR) PMID:17761399; (Adult, RNA in situ) PMID:34881779
- slc6a5: (Larval:Protruding-mouth, RNA in situ) PMID:24073233; (Pharyngula:Prim-25, RNA in situ) PMID:16014722; 1 more
- slc6a9: (Hatching:Long-pec, RNA in situ) PMID:16014722; (Pharyngula:Prim-5, RNA in situ) PMID:16014722
- slc71a1-1: (Pharyngula:Prim-5, RNA in situ) PMID:36124551
- slc71a1-2: (Pharyngula:Prim-5, RNA in situ) PMID:36124551
- slc7a6os: (Segmentation:26+ somites, RNA in situ) PMID:25803583
- slco1c1: (Hatching:Long-pec, RNA in situ) PMID:31797746
- slit1a: (Larval:Protruding-mouth, RNA in situ) PMID:22190641
- slit1b: (Larval:Protruding-mouth, RNA in situ) PMID:22190641
- slit2: (Larval:Day 4, RNA in situ) PMID:25864959; (Larval:Protruding-mouth, RNA in situ) PMID:22190641
- slitrk2: (Segmentation:20-25 somites, RNA in situ); (Pharyngula:High-pec, RNA in situ); 6 more
- slmapb: (Pharyngula:Prim-15, RNA in situ); (Pharyngula:Prim-25, RNA in situ)
